CACAGUG
Homo sapiens, miEAA, miRBase Seed family mature

microRNAs (3):
hsa-miR-128-3p, hsa-miR-216a-3p, hsa-miR-3681-3p
